# MEF2C (myocyte enhancer factor 2C)

Organism: Homo sapiens
Source: ChEA3 tissue library, heart
Content: genes co-expressed with the factor in samples of this tissue

Co-expressed genes (300):
CAPN3, MRLN, SLC13A4, DDN, MYLK4, TRIM72, GBP6, FAM184B, SLC47A1, DYRK2, GANC, DMAC2L, EFR3B, RAD52, SLC16A10, KCNN3, FAM13A, RASA4, NMNAT1, FBP2, EPC1, RP11-1023L17.1, RP3-449O17.1, KCNB1, FAM178B,
KRT42P, RP11-33B1.1, DET1, ESR2, PEX1, BCLAF3, PRDM2, KAT6B, ZNF546, INO80D, MYOZ3, RASGEF1B, HNRNPA1P76, TULP4, ZNF273, ZNF778, SUZ12P1, MCPH1, DNAH3, TRIM7, FANCC, DIS3L2, DENND6A, ASB5, RORA,
ABCB4, GUSBP1, RASA4B, ACKR2, ITIH4, EEF2K, TIMM23B, ZNF554, IFT38, SIAH1, CCDC39, LRRC37A7P, PCDHB11, THAP9, EDRF1, L3MBTL1, KIF6, ZNF154, ZRANB1, GTF2IP12, ZNF595, SETMAR, TPRG1, RP11-252A24.2, IDI2,
MYADML2, SCAND2P, EIF4ENIF1, ANO5, ZNF573, ZNF44, ZSCAN5A, FAM181A, CCDC150P1, GPATCH2L, ARK2N, SRGAP3, GEMIN6, TNFRSF13C, CD38, ARMCX4, POLR1HASP, CREB1, HDAC9, USP30, HYCC2, DIS3L, FAM153B, AP000347.2, MTO1,
ST7, ZNF490, C12orf60, TLN2, MARK1, NFATC3, DCP1A, ARHGAP11B, RRN3P3, DPY19L2P2, SMAD1, SYNJ2BP, CUL5, MED6, FAM186A, FAM216A, PKD2L2, GOLGA8R, ALG14, HECW1, SDHAP1, ZNF774, DUOX1, CA5B, SMIM8,
GUSBP2, RP5-1021I20.4, LINC00680, NCMAP, OSGEPL1, RRN3P1, AC010980.2, RP11-308D16.2, BMS1P1, ZNF790, PRR4, ZBTB35, METTL15, LRRC8B, DUSP28, HMCN2, RP11-1277A3.2, MACROD2, USP10, NSUN6, RP11-226E21.4, ZNF462, SCIMP, MRPS31P5, ZNF529,
BACH2, CDH12, CTD-2265D6.2, CHST12, ZC3H10, CCR4, GTF2IP20, DNM1P46, ZNF710, HSD17B2, ARMH4, CFAP44, UBE2Q2P1, SSTR2, GPHN, CDC14A, PDPR, CCT6A3P, SENP8, OBI1, ATP6AP1L, SLC22A20P, CAPS2, P2RX7, MAFA,
AFG3L1P, SLC16A12, UBE2Q2P2, ZNF543, CCDC13, ZNF256, E2F8, HYAL4, ZNF442, ABCC6, ING5, NAF1, ZNF549, TAOK1, ALG10, SPDYE1, CTD-2554C21.2, CROCCP2, TPH1, ZKSCAN7, ATOSA, SPDYE6, FOXN3, AC156455.2, SSPN,
KRT18P31, FHOD3, RCL1, ALOX12P2, NUDT3, TRIM52, SPATA17, GPR61, RP11-568K15.1, CAMK2A, SUGT1, CHTOP, PARGP1, SLC25A16, ZNF433, SLC71A3P, ZNF19, DNAAF1, ADAM20, MYOT, EFCAB3, SMIM31, ZNF793, ITFG2, BPHL,
STX17, CUL9, RP11-504P24.3, NDRG2, LRRC37A, RPSAP16, CLUHP3, CPT2, DLEU1, HEATR3, UBOX5, IL40, NHSL2, MUC20, LONP2, PRKG1, HMGN2P46, ZIC1, FAM47E, MTERF1, ZBTB25, SLC24A4, DDIT4L, MAPKAPK5, UNC13B,
SPDYE2B, SIGLEC8, KIAA2012, C21orf91, JRK, CIBAR1, LRRC36, LRRC74BNL, KLRG1, DISC1, ZNF333, RBM4B, LINC01347, CDKL5, CARINH, LRRD1, BCDIN3D, KIF27, ZNF519, HOXA7, CFAP107, HSPE1P10, LLNLF-187D8.1, BRI3BP, SPECC1L-ADORA2A,
KPNA6, CLCN6, BTBD3, LRRC37B, CFAP92, NPM1P8, LRRC37BP1, KCNN2, CATSPERB, RP11-153M7.3, ZNF718, ZFAT, LMTK2, HDAC4, TAC4, ZNF629, TPTE2P2, CCND2, PYGM, TCTN2, CERS6, GTF2IP7, PARG, OPRD1, LRRC37A15P
